replication fork processing (GO:0031297)
Mus musculus, miEAA, GO Annotations indirect mature

microRNAs (43):
mmu-let-7b-5p mmu-miR-10a-5p mmu-miR-10b-5p mmu-miR-1195 mmu-miR-1199-5p mmu-miR-181a-5p mmu-miR-1934-5p mmu-miR-1a-3p mmu-miR-22-3p mmu-miR-24-3p mmu-miR-3089-5p mmu-miR-324-3p mmu-miR-329-3p mmu-miR-339-5p mmu-miR-340-5p mmu-miR-3473c mmu-miR-362-3p mmu-miR-376a-3p mmu-miR-451a mmu-miR-452-3p mmu-miR-466d-5p mmu-miR-466h-5p mmu-miR-466i-3p mmu-miR-466i-5p mmu-miR-466j
mmu-miR-466k mmu-miR-466l-5p mmu-miR-466m-5p mmu-miR-466n-5p mmu-miR-5099 mmu-miR-5101 mmu-miR-5104 mmu-miR-5135 mmu-miR-541-5p mmu-miR-665-3p mmu-miR-669m-5p mmu-miR-694 mmu-miR-706 mmu-miR-758-3p mmu-miR-804 mmu-miR-871-5p mmu-miR-876-5p mmu-miR-883a-5p
